Compound: U46619
Species: Homo sapiens
Database: Probes & Drugs

Targets (6):
- HPGDS (hematopoietic prostaglandin D synthase): biochemical pActivity 5.4
- PTGER4 (prostaglandin E receptor 4): biochemical pActivity 5.7
- PTGFR (prostaglandin F receptor): biochemical pActivity 6.62
- SLCO2A1 (solute carrier organic anion transporter family member 2A1): biochemical pActivity 7.46
- TBXA2R (thromboxane A2 receptor): biochemical pActivity 7.26
- TBXAS1 (thromboxane A synthase 1): biochemical pActivity 7.17
